Organism: Saccharomyces cerevisiae S288C
Source: Alliance of Genome Resources disease annotations
Evidence codes: IEA electronic annotation

Associated genes (1):
- MYO1 (myosin 1): implicated via orthology, IEA based on MYH3 (Hsa)

Disease: contractures, pterygia, and spondylocarpotarsal fusion syndrome 1A
A contractures, pterygia, and spondylocarpotarsal fusion syndrome that is characterized by contractures of proximal and distal joints, pterygia involving the neck, axillae, elbows, and/or knees, as well as variable vertebral, carpal, and tarsal fusions and short stature and that has material_basis_in heterozygous mutation in the MYH3 gene on chromosome 17p13.
Identifier: DOID:0081321
Synonyms: autosomal dominant multiple pterygium syndrome; contractures, pterygia, and variable skeletal fusions syndrome 1A; CPSFS1A; CPSKF1A
Parent terms: is a autosomal dominant disease; is a contractures, pterygia, and spondylocarpotarsal fusion syndrome
